Campylobacter jejuni subsp. doylei 269.97: curated Gene Ontology annotations
Source: UniProt-GOA
Evidence codes: EXP inferred from experiment

L-phosphoserine phosphatase activity (molecular function, GO:0036424)
- serB (Phosphoserine phosphatase): enables, EXP PMID:25848029
